Transcription factor: ZFP92 (ZFP92 zinc finger protein)
Species: Homo sapiens
Database: ChEA3 tissue library, breast
Content: genes co-expressed with the factor in samples of this tissue

Co-expressed genes (300):
FOLR3, C5AR1, FCN1, SIRPB1, ADGRE2, PARD6G, CD86, CD1D, CTSS, LILRA6, RP11-272L13.4, CLEC4D, RASSF6, LILRB2, APOBEC3A, LRRC25, MPEG1, MTND3P12, RP11-925D8.3, MICAL2, CTD-2370N5.3, PTPRE, RP11-254B13.4, MTCO3P23, SLC15A4,
KCTD9P1, AIF1, TMC7, TREM1, PRAM1, PSMD8P1, AC006946.12, SIRPA, PTPRZ1, NLRP3, SLC7A7, GLT1D1, TLR8, TASL, RP11-330C7.3, FCAR, FPR1, VSNL1, CFP, CALN1, RPL23AP1, IL1RN, SF3A3P1, EVI2B, IL1RAP,
LMO2, MTND5P32, SLC31A2, CCDC8, LCP2, TMEM154, RP11-722G7.1, LPCAT2, CPA4, C20orf144, HRH2, CD300E, CXCR1, ASB11, GIMAP1, FGR, RP11-506B6.7, SLC22A20P, ABC7-481722F1.1, IRAK3, EXTL3, LRRC8C, SLC9A7P1, LAPTM5, TENM2,
KRT75, LPAR3, TPST1, LILRB3, ENPP6, NFAM1, LYZ, P2RY13, ADTRP, CLEC7A, CNTN1, CBLB, KCNE1, RBMS1P1, CDH13, SLC38A5, PILRA, TNF, THEMIS2, RP11-1109M24.14, FUT1, POLN, HMGB1P23, LILRA1, CEACAM4,
SIGLEC14, ELOCP33, STX11, IGFL3, PTAFR, HEPHL1, CALML3, SLC6A11, TYROBP, FAT2, BCL2A1, CFAP97D1, HEPH, RP1-229K20.5, RASSF2, MXD1, ADGRG3, AQP9, SLC35F3, RASGRP4, NRXN3, IL1R2, RP11-209M4.1, THSD1, MOB3B,
RP11-429P3.2, ARSI, RNASE2, RPH3A, BBS5, LILRA2, CYP27C1, TCP11L2, TSPAN14, CD300LB, NIPAL4, GYPE, AMD1P4, PKP1, NME8, LIPN, LRAT, TENM4, GABRG3, TP63, COL17A1, RASSF9, ACP3, DCBLD1, CERS3,
TAGAP, HAS3, XYLT1, LILRA5, ENTPD3, LAMA1, RP5-961K14.2, SLC24A4, SLC2A9, FPR2, AC016712.1, LAMA3, TMEM117, CWH43, PLEKHM1, CTD-2568A17.1, HCAR3, EDNRA, IL10RA, DUSP18, FBLIM1, WNT7A, CRIPTO3, CD300LF, PRKG2,
ARHGEF4, RNASE6, EFNB1, TSHZ3, SNX20, XXBAC-BPG299F13.15, RNASE10, CREB5, MMP10, BRINP1, LAMC2, NTM, TIMM23B, N4BP1, LURAP1, IFNK, SIGLEC10, DSC3, AMDHD1, RP11-668G10.2, CTSV, NRG1, KCTD11, CR1, ZNF382,
RGR, NANOGP1, SH3PXD2A, RP11-631M6.3, RP11-644F5.10, MYOM3, AC092601.1, CLEC4E, AP006285.1, AP006285.2, ARRDC4, SULT1C5P, RCSD1, PABIR3, DUOX1, ST18, FUT4, RP11-307A17.2, RP11-386I23.1, TBPL2, ATP1B3, PELI1, MTCO1P25, DSE, INSL6,
TREML2, SLC25A34, HAMP, SLA, CHRNB1, LGALS7, MTAP, SDK2, KRT6B, AC008984.7, RP11-44F14.1, ATP10D, LCP1, AC114812.9, SPINK6, RP11-58E21.1, IGLV3-7, CYBB, LAT2, EP300, RP11-266L9.1, NUAK2, FER1L6, TUNAR, KIR2DS3,
ITGB2, EOGT, DYSF, RP11-571F15.2, AC025335.1, HTR7, CLCA2, FN1, VAV1, SLC6A15, HSFY1, VSIR, CTSC, ABTB3, LMNTD1, DIRAS2, RFLNB, TLR2, ZKSCAN7, PRMT2IP, ADAD2, TSSC2, RP11-548H18.2, IFNAR2, ITGA6,
MTND4P30, SYF2P2, L1TD1, MFAP5, BEST1, ELMO1, SACK1C, ADA2, CLCA4, RP11-641C17.2, NR4A2, RNF217, PADI6, FAM135A, SLC16A4, PLA2G4A, MSANTD1, SDCBPP1, ZNF470, DSC1, CDHR4, RP5-1198O20.5, CCNA1, RRN3P1, BNIP3P37
